Organism: Homo sapiens
Source: DisGeNET, curated associations
Class: Disease or Syndrome

Associated genes (13):
- APOB (apolipoprotein B): score 0.80; CLINGEN, CTD, GENOMICS_ENGLAND, UNIPROT; 17 papers
- LDLR (low density lipoprotein receptor): score 0.40; CTD; 7 papers
- APOE (apolipoprotein E): score 0.32; CTD; 1 papers
- LPL (lipoprotein lipase): score 0.32; CTD; 1 papers
- ABCA1 (ATP binding cassette subfamily A member 1): score 0.30; CTD; 1 papers
- APOA2 (apolipoprotein A2): score 0.30; CTD; 1 papers
- APOA4 (apolipoprotein A4): score 0.30; CTD; 1 papers
- APOC3 (apolipoprotein C3): score 0.30; CTD; 1 papers
- CETP (cholesteryl ester transfer protein): score 0.30; CTD; 1 papers
- HMGCR (3-hydroxy-3-methylglutaryl-CoA reductase): score 0.30; CTD; 1 papers
- LIPC (lipase C, hepatic type): score 0.30; CTD; 1 papers
- PON1 (paraoxonase 1): score 0.30; CTD; 2 papers
- PON2 (paraoxonase 2): score 0.30; CTD; 1 papers

Disease: Hyperlipoproteinemia Type IIb
UMLS: C1704417
